Organism: Homo sapiens
Source: DisGeNET, all sources
Class: Disease or Syndrome

Score 0.1 to 0.3 (1):
- MRC1 (mannose receptor C-type 1)

Score below 0.1, mostly text-mined (20):
TNF, CASP3, HSPA1A, HSPA1B, HSPB1, ICAM1, IFNA1, IFNA13, IL2RA, IL6, IL10RB, CXCL10, LAMP1, SOAT1, STAT1, TLR2, IL18R1, EBI3, MFSD6, OCLN

Disease: Mumps
UMLS: C0026780
